Organism: Danio rerio
Source: Alliance of Genome Resources disease annotations
Evidence codes: IEA electronic annotation; TAS traceable author statement

Associated genes (5):
- kcnj10a (potassium inwardly rectifying channel subfamily J member 10a): implicated, TAS PMID:23471908 | implicated via orthology, IEA based on KCNJ10 (Hsa), Kcnj10 (Mmu)
- kcnj12b (potassium inwardly rectifying channel subfamily J member 12b): implicated via orthology, IEA based on Irk2 (Dme)
- kcnj14 (potassium inwardly rectifying channel subfamily J member 14): implicated via orthology, IEA based on Irk2 (Dme)
- kcnj2a (potassium inwardly rectifying channel subfamily J member 2a): implicated via orthology, IEA based on Irk2 (Dme)
- kcnj2b (potassium inwardly rectifying channel subfamily J member 2b): implicated via orthology, IEA based on Irk2 (Dme)

Disease: EAST syndrome
A syndrome characterized by seizures, sensorineural deafness, ataxia, mental retardation, and electrolyte imbalance and has material basis in homozygous or compound heterozygous mutation in the KCNJ10 gene on chromosome 1q23.
Identifier: DOID:0060484
Synonyms: epilepsy, ataxia, sensorineural deafness and tubulopathy; seizures, sensorineural deafness, ataxia, intellectual disability, and electrolyte imbalance syndrome; seizures, sensorineural deafness, ataxia, mental retardation and electrolyte imbalance; SESAMES; SeSAME syndrome
Parent terms: is a autosomal recessive disease; is a sensorineural hearing loss; is a intellectual disability; is a visual epilepsy; is a syndrome
